Organism: Mus musculus
Source: Alliance of Genome Resources disease annotations
Evidence codes: IEA electronic annotation

Associated genes (17):
- Atm (ataxia telangiectasia mutated): marker via orthology, IEA based on ATM (Hsa)
- Axin2 (axin 2): marker via orthology, IEA based on AXIN2 (Hsa)
- Bcl2 (B cell leukemia/lymphoma 2): marker via orthology, IEA based on Bcl2 (Rno)
- Cdkn1a (cyclin dependent kinase inhibitor 1A): implicated via orthology, IEA based on CDKN1A (Hsa) | marker via orthology, IEA based on CDKN1A (Hsa)
- Ercc2 (excision repair cross-complementing rodent repair deficiency, complementation group 2): implicated via orthology, IEA based on ERCC2 (Hsa)
- Gstm1 (glutathione S-transferase, mu 1): implicated via orthology, IEA based on GSTM1 (Hsa)
- Gstm2 (glutathione S-transferase, mu 2): implicated via orthology, IEA based on GSTM1 (Hsa)
- Gstm3 (glutathione S-transferase, mu 3): implicated via orthology, IEA based on GSTM1 (Hsa)
- Gstm6 (glutathione S-transferase, mu 6): implicated via orthology, IEA based on GSTM1 (Hsa)
- Gstt1 (glutathione S-transferase, theta 1): implicated via orthology, IEA based on GSTT1 (Hsa)
- H2ax (H2A.X variant histone): marker via orthology, IEA based on H2AX (Hsa)
- Nat1 (N-acetyl transferase 1): implicated via orthology, IEA based on NAT2 (Hsa)
- Nat2 (N-acetyltransferase 2 (arylamine N-acetyltransferase)): implicated via orthology, IEA based on NAT2 (Hsa)
- Nat3 (N-acetyltransferase 3): implicated via orthology, IEA based on NAT2 (Hsa)
- Snai1 (snail family zinc finger 1): marker via orthology, IEA based on SNAI1 (Hsa)
- Trp53 (transformation related protein 53): implicated via orthology, IEA based on Tp53 (Rno) | marker via orthology, IEA based on TP53 (Hsa), Tp53 (Rno)
- Xrcc1 (X-ray repair complementing 1): implicated via orthology, IEA based on XRCC1 (Hsa)

Disease: oral mucosa leukoplakia
A mouth disease that is characterized by a white patch or plaque that develops in the oral cavity and is strongly associated with smoking.
Identifier: DOID:9655
Synonyms: Keratosis, Oral; mouth mucous membrane leukoplakia; Oral Leukokeratoses; Oral Leukokeratosis; Oral Leukoplakia; Oral Leukoplakias
Parent terms: is a mouth disease; is a Leukoplakia; is a Mouth Neoplasms
